Organism: Homo sapiens
Source: Harmonizome dataset GO Molecular Function Annotations 2015
Set type: molecular function

Genes (24):
FKBP1A, DNAJC2, METTL21A, SNCA, DNAJB1, PPID, DNAJA1, RNF207, CDKN1B, MVD, FGF1, PPEF2, GPR37, SACS, DNAJC10, ERN1, HIKESHI, BAG6, CDK1, DNAJA3, STUB1, PACRG, ST13, PRKN

Gene set: hsp70 protein binding
Interacting selectively and non-covalently with Hsp70 proteins, any of a group of heat shock proteins around 70kDa in size. (Gene Ontology, GO_0030544)
Link: http://amigo.geneontology.org/amigo/term/GO:0030544
